Organism: Mus musculus
Source: miEAA, GO Annotations indirect mature

microRNAs (1):
mmu-miR-124-3p

microRNA set: regulation of platelet-derived growth factor receptor-beta signaling pathway (GO:2000586)
